BRCA1
Homo sapiens, miEAA, miRTarBase mature

microRNAs (26):
- hsa-miR-10b-5p
- hsa-miR-125a-3p
- hsa-miR-1297
- hsa-miR-146a-5p
- hsa-miR-15a-5p
- hsa-miR-16-5p
- hsa-miR-181a-5p
- hsa-miR-186-5p
- hsa-miR-192-5p
- hsa-miR-193b-3p
- hsa-miR-20b-5p
- hsa-miR-21-5p
- hsa-miR-212-3p
- hsa-miR-215-5p
- hsa-miR-24-3p
- hsa-miR-26a-5p
- hsa-miR-26b-5p
- hsa-miR-335-5p
- hsa-miR-34a-5p
- hsa-miR-4465
- hsa-miR-4726-3p
- hsa-miR-483-3p
- hsa-miR-484
- hsa-miR-498-5p
- hsa-miR-6872-3p
- hsa-miR-99b-3p
